Organism: Sus scrofa
Source: Gene Ontology annotations
Aspect: biological process
Evidence codes: IEA electronic annotation

Genes annotated directly (1):
- VCP (valosin containing protein): involved in, IEA

GO term: flavin adenine dinucleotide catabolic process
The chemical reactions and pathways resulting in the breakdown of flavin adenine dinucleotide, which acts as a coenzyme or prosthetic group of various flavoprotein oxidoreductase enzymes.
Identifier: GO:0072389
Synonyms: FAD or FADH2 catabolic process; flavin adenine dinucleotide breakdown; flavin adenine dinucleotide catabolism; flavin adenine dinucleotide degradation
Parent terms: is a nucleotide catabolic process; is a flavin-containing compound catabolic process; is a flavin adenine dinucleotide metabolic process
